Organism: Arabidopsis thaliana
Source: Gene Ontology annotations
Aspect: biological process
Evidence codes: IBA biological aspect of ancestor; IEA electronic annotation; IMP mutant phenotype

Genes annotated directly (13):
- ABH1 (ARM repeat superfamily protein): involved in, IMP PMID:19864257
- AT1G03140 (splicing factor Prp18 family protein): acts upstream of or within, IMP PMID:29487188
- AT1G54380 (spliceosome protein-like protein): acts upstream of or within, IMP PMID:26170331
- AT3G25840 (Protein kinase superfamily protein): acts upstream of or within, IMP PMID:30297453
- AT3G48120 (serine/arginine-rich splicing factor): involved in, IEA
- AT4G36980 (CLK4-associating serine/arginine-rich protein): involved in, IBA
- AT5G58020 (RTF2 RING-finger protein): acts upstream of or within, IMP PMID:25819795
- CBP20 (CAP-binding protein 20): involved in, IMP PMID:19864257
- CCR1: acts upstream of or within, IMP PMID:23042250 | involved in, IEA
- GRP7 (cold, circadian rhythm, and rna binding 2): acts upstream of or within, IMP PMID:23042250 | involved in, IEA
- SAC3A (SAC3/GANP/Nin1/mts3/eIF-3 p25 family): acts upstream of or within, IMP PMID:30297453
- SIC (hydroxyproline-rich glycoprotein family protein): acts upstream of or within, IMP PMID:27624757 | involved in, IBA
- SUS2: acts upstream of or within, IMP PMID:25819795

Complexes and other annotated entities (1):
- Nuclear cap-binding complex: involved in, IMP PMID:19864257

GO term: alternative mRNA splicing, via spliceosome
The process of generating multiple mRNA molecules from a given set of exons by differential use of exons from the primary transcript(s) to form multiple mature mRNAs that vary in their exon composition.
Identifier: GO:0000380
Synonyms: alternative nuclear mRNA splicing, via spliceosome
Parent terms: is a mRNA splicing, via spliceosome
